Organism: Homo sapiens
Source: Gene Ontology annotations
Aspect: biological process
Evidence codes: IEA electronic annotation

Genes annotated directly (2):
- SYT4 (synaptotagmin 4): involved in, IEA
- SLITRK5 (SLIT and NTRK like family member 5): involved in, IEA

GO term: regulation of trans-synaptic signaling by BDNF, modulating synaptic transmission
Any process that modulates the frequency, rate or extent of trans-synaptic signaling by BDNF, modulating synaptic transmission.
Identifier: GO:0150035
Parent terms: is a modulation of chemical synaptic transmission
Regulates: regulates trans-synaptic signaling by BDNF, modulating synaptic transmission
